Organism: Homo sapiens
Source: Enrichr library Descartes Cell Types and Tissue 2021
Set type: marker genes of a cell type
Resource: https://descartes.brotmanbaty.org/bbi/human-gene-expression-during-development/

Genes (150):
- AGMAT (agmatinase (putative))
- ANTXRLP1 (ANTXR like pseudogene 1)
- APOBEC3D (apolipoprotein B mRNA editing enzyme catalytic subunit 3D)
- BLK (BLK proto-oncogene, Src family tyrosine kinase)
- CA6 (carbonic anhydrase 6)
- CCR7 (C-C motif chemokine receptor 7)
- CD160 (CD160 molecule)
- CD19 (CD19 molecule)
- CD2 (CD2 molecule)
- CD247 (CD247 molecule)
- CD27 (CD27 molecule)
- CD3D (CD3 delta subunit of T-cell receptor complex)
- CD3E (CD3 epsilon subunit of T-cell receptor complex)
- CD3G (CD3 gamma subunit of T-cell receptor complex)
- CD5 (CD5 molecule)
- CD52 (CD52 molecule)
- CD7 (CD7 molecule)
- CD79A (CD79a molecule)
- CD79B (CD79b molecule)
- CD8A (CD8 subunit alpha)
- CD8B (CD8 subunit beta)
- CDHR1 (cadherin related family member 1)
- CHI3L2 (chitinase 3 like 2)
- CHRM3-AS2 (CHRM3 antisense RNA 2)
- CORO1A (coronin 1A)
- CR2 (complement C3d receptor 2)
- CRTAM (cytotoxic and regulatory T cell molecule)
- CST7 (cystatin F)
- CTLA4 (cytotoxic T-lymphocyte associated protein 4)
- CXCR3 (C-X-C motif chemokine receptor 3)
- CXCR5 (C-X-C motif chemokine receptor 5)
- CXCR6 (C-X-C motif chemokine receptor 6)
- DGKA (diacylglycerol kinase alpha)
- DNTT (DNA nucleotidylexotransferase)
- DOC2GP (double C2 domain gamma, pseudogene)
- FASLG (Fas ligand)
- FCMR (Fc mu receptor)
- FCRL1 (Fc receptor like 1)
- FCRL2 (Fc receptor like 2)
- FCRL3 (Fc receptor like 3)
- FCRL5 (Fc receptor like 5)
- FCRLA (Fc receptor like A)
- FLT3LG (fms related receptor tyrosine kinase 3 ligand)
- FOXP3 (forkhead box P3)
- GNLY (granulysin)
- GPA33 (glycoprotein A33)
- GPR171 (G protein-coupled receptor 171)
- GZMA (granzyme A)
- GZMB (granzyme B)
- GZMH (granzyme H)
- GZMK (granzyme K)
- GZMM (granzyme M)
- ICOS (inducible T cell costimulator)
- IFNG-AS1 (IFNG regulatory antisense RNA 1)
- IGHD (immunoglobulin heavy constant delta)
- IGHM (immunoglobulin heavy constant mu)
- IGKC (immunoglobulin kappa constant)
- IGLL1 (immunoglobulin lambda like polypeptide 1)
- IGLL5 (immunoglobulin lambda like polypeptide 5)
- IKBKE (inhibitor of nuclear factor kappa B kinase subunit epsilon)
- IKZF3 (IKAROS family zinc finger 3)
- IL18RAP (interleukin 18 receptor accessory protein)
- IL23R (interleukin 23 receptor)
- IL2RA (interleukin 2 receptor subunit alpha)
- IL2RB (interleukin 2 receptor subunit beta)
- IL2RG (interleukin 2 receptor subunit gamma)
- IL7R (interleukin 7 receptor)
- ITK (IL2 inducible T cell kinase)
- JCHAIN (joining chain of multimeric IgA and IgM)
- KLRB1 (killer cell lectin like receptor B1)
- KLRC1 (killer cell lectin like receptor C1)
- KLRC2 (killer cell lectin like receptor C2)
- KLRC3 (killer cell lectin like receptor C3)
- KLRC4-KLRK1 (KLRC4-KLRK1 readthrough)
- KLRF1 (killer cell lectin like receptor F1)
- KLRK1 (killer cell lectin like receptor K1)
- LAIR2 (leukocyte associated immunoglobulin like receptor 2)
- LAX1 (lymphocyte transmembrane adaptor 1)
- LCK (LCK proto-oncogene, Src family tyrosine kinase)
- LEF1 (lymphoid enhancer binding factor 1)
- LEF1-AS1 (LEF1 antisense RNA 1)
- LINC00426 (long independently transcribed non-coding RNA 426)
- LINC00861 (long independently transcribed non-coding RNA 861)
- LTA (lymphotoxin alpha)
- LTB (lymphotoxin beta)
- LY9 (lymphocyte antigen 9)
- MATK (megakaryocyte-associated tyrosine kinase)
- MEOX1 (mesenchyme homeobox 1)
- MS4A1 (membrane spanning 4-domains A1)
- MZB1 (marginal zone B and B1 cell specific protein)
- NCR1 (natural cytotoxicity triggering receptor 1)
- NCR3 (natural cytotoxicity triggering receptor 3)
- NIBAN3 (niban apoptosis regulator 3)
- NKG7 (natural killer cell granule protein 7)
- NPM1P27 (nucleophosmin 1 pseudogene 27)
- P2RX5 (purinergic receptor P2X 5)
- PAX5 (paired box 5)
- PCED1B-AS1 (PCED1B antisense RNA 1)
- PDCD1 (programmed cell death 1)
- PRF1 (perforin 1)
- PSMA8 (proteasome 20S subunit alpha 8)
- PTGDR (prostaglandin D2 receptor)
- PTPRCAP (protein tyrosine phosphatase receptor type C associated protein)
- PYHIN1 (pyrin and HIN domain family member 1)
- RAG2 (recombination activating 2)
- RASGRP1 (RAS guanyl releasing protein 1)
- RHOH (ras homolog family member H)
- S1PR4 (sphingosine-1-phosphate receptor 4)
- S1PR5 (sphingosine-1-phosphate receptor 5)
- SAMD3 (sterile alpha motif domain containing 3)
- SCML4 (Scm polycomb group protein like 4)
- SEPTIN1 (septin 1)
- SH2D1A (SH2 domain containing 1A)
- SH2D1B (SH2 domain containing 1B)
- SHISAL2A (shisa like 2A)
- SIRPG (signal regulatory protein gamma)
- SIT1 (signaling threshold regulating transmembrane adaptor 1)
- SKAP1 (src kinase associated phosphoprotein 1)
- SLAMF1 (signaling lymphocytic activation molecule family member 1)
- SLAMF6 (SLAM family member 6)
- SLC14A1 (solute carrier family 14 member 1 (Kidd blood group))
- STAP1 (signal transducing adaptor family member 1)
- STAT4 (signal transducer and activator of transcription 4)
- STK17A (serine/threonine kinase 17a)
- TBC1D10C (TBC1 domain family member 10C)
- TBX21 (T-box transcription factor 21)
- TCF7 (transcription factor 7)
- TCL1A (TCL1 family AKT coactivator A)
- THEMIS (thymocyte selection associated)
- TIGIT (T cell immunoreceptor with Ig and ITIM domains)
- TKTL1 (transketolase like 1)
- TMIGD2 (transmembrane and immunoglobulin domain containing 2)
- TNFRSF13B (TNF receptor superfamily member 13B)
- TNFRSF9 (TNF receptor superfamily member 9)
- TRAC (T cell receptor alpha constant)
- TRAT1 (T cell receptor associated transmembrane adaptor 1)
- TRBC2 (T cell receptor beta constant 2)
- TRDC (T cell receptor delta constant)
- TRGC1 (T cell receptor gamma constant 1)
- TRGC2 (T cell receptor gamma constant 2)
- TXK (TXK tyrosine kinase)
- UBASH3A (ubiquitin associated and SH3 domain containing A)
- VAV3-AS1 (VAV3 antisense RNA 1)
- VPREB1 (V-set pre-B cell surrogate light chain 1)
- VPREB3 (V-set pre-B cell surrogate light chain 3)
- XCL1 (X-C motif chemokine ligand 1)
- XCL2 (X-C motif chemokine ligand 2)
- ZAP70 (zeta chain of T cell receptor associated protein kinase 70)
- ZBP1 (Z-DNA binding protein 1)
- ZNF683 (zinc finger protein 683)

Gene list: Lymphoid cells in Lung
